Regulon: NUC binding targets
Species: Arabidopsis thaliana
Database: Plant Cistrome DAP-seq (O'Malley et al. 2016)
Family: C2H2
Product: C2H2-like zinc finger protein
GEO sample: GSM1925249
Assay: DAP-seq on native, methylated leaf genomic DNA
Peaks: 943
Target rule: peak summit from 1,000 bp upstream to 200 bp downstream of the gene start

Genes with a peak near their start (352):
AT4G32610, MTACP-1, AT3G11760, HOL2, AT5G59330, AT4G30880, SULTR1;1, YAB2, NAP, POLGAMMA2, AT2G22820, CYP94D1, VIP2, MIR395f, AT3G58800, PAO1, VFB1, AT1G43580, AT1G08985, AT5G55570, AT2G21520, scpl36, AT2G01021, AT3G19630, AT1G49310,
AT1G57630, Erv1, AT2G46308, AT2G01023, AT5G37740, AT3G63006, LHW, OZF2, AT1G80570, AT1G80870, LARP6a, CIPK15, AT1G51120, WRKY9, AT1G77790, DIS2, MYBC1, CAM1, AT1G03810, AT1G04684, AT5G56369, STOMAGEN, GALS2, AT5G02815, AT1G71110,
TLP8, SRF1, AT3G51220, AT2G31560, HXK3, AT4G16260, AT5G49100, AT3G53630, CYP704B1, AT2G33720, AT2G01010, SGB1, ERF104, FEY, AT3G63003, AT1G64100, AT1G22830, AT1G53380, AT1G53560, AT5G22600, RPL, AT4G35500, LCR53, AT1G14450, LIP1,
AT4G32175, AT1G45229, AT1G58007, AT2G24350, AT3G02100, NAT12, NET3A, AT3G50800, AT3G13000, ADR1, AT3G07000, AT4G23432, AT1G70950, AT3G62010, WNK2, AT3G17150, PP5.2, AT2G01020, AT5G04920, AT3G57720, EMB2754, AT2G31550, UPM1, SCPL12, AT5G16235,
IDD1, CIPK13, AT1G74929, AT1G10310, TRI, AT2G27800, AT1G20310, AT4G25580, AT1G22882, AT1G80325, ATG18H, AT5G65445, AT5G57210, AT3G02468, SRF3, CHX18, ACR3, AT1G73750, AT3G07500, AT1G77800, AT1G30200, AT3G61180, AT3G28220, AT1G31370, AT5G25230,
AT2G19240, AT5G09630, AT3G17020, RPT2, AT5G54400, DPL1, MEE8, AT1G54720, AT5G11475, VPS20.1, TIM, AT2G30560, MYBR1, AT2G07687, CRR4, AT3G28216, AT3G04860, AT4G15390, AOX1C, AT2G06420, AT3G52660, AT1G34570, AT1G03710, AT1G02740, AT3G14140,
AT1G52420, CRU3, CEP3, PYL2, AT5G45700, AT1G29250, AT1G60680, AT2G47250, AT2G28120, AT2G35760, AT1G02750, FUS9, AT3G17140, AT4G15620, AT1G65120, WOX13, AT3G17130, AT1G70750, AT5G48960, AT4G37240, AT1G51670, PP2-B8, MYB59, AT1G71866, PAB7,
NSN1, AT4G20250, LOV1, AT4G19570, HAOX1, AT5G58030, AT5G03010, MYR2, AT5G40140, AT4G15545, AT2G37670, MIR395e, AT5G36960, NAC077, SCPL19, AT4G03120, IPT1, AT2G28790, AT2G42720, AT1G54520, AT1G45242, NAC075, ORA47, POLGAMMA1, XYP2,
AT4G00165, AT1G77520, AT5G57785, AT2G27228, NTL8, AGT2, AT1G07025, AT3G17720, CYP76G1, DOGT1, AT1G70949, AT4G29310, AT1G69990, AT4G17790, AT1G67340, MIR404, ERO2, AT3G59940, EIL2, AT5G10340, AT1G12030, CYSD2, AT1G77200, AT1G77992, EMB3129,
ZAP1, AT1G64450, AT4G09520, AT4G00585, AT3G50880, AT5G18590, AT4G13800, AT2G21237, AT3G41761, RIE1, AT5G03230, AT5G61260, SAMDC, CRS1, BGAL14, AT5G49110, AT5G16240, AT5G02570, AT1G54410, ERF10, SCRL10, MGT4, NAC049, MYB66, ACYB-2,
FRU, EC1.5, AT-HF, SLAH2, EBP, AT3G14380, AT4G03827, AT5G23610, BAK1, AT3G16510, AT3G22970, TPR1, AT1G26920, AT5G40847, PEP7, AT5G44600, AT5G58750, AT5G28830, AT5G11650, AT4G21910, AT1G04330, PHB1, NEK1, AT1G12460, MYB96,
AT1G28100, AT1G60630, AT3G07055, AT1G68185, RLK4, AT5G03220, AT1G10657, AT1G54420, CEV1, AT3G10260, PP7, GID1A, AT4G36635, bZIP4, AT1G77580, IAMT1, AT4G19670, AT1G22810, AT4G29103, AT1G45244, AT5G46920, AT1G62420, AT5G35560, SP1L5, AT2G33200,
AT4G11690, SOB3, TEM1, AT5G40340, AT2G43930, NAGS1, MIR167d, AT5G05180, AT4G16550, AT3G57640, 5-FCL, WRKY19, AT2G44798, BAG7, AT1G74840, U2.2, PUM11, AT5G55770, P4H5, AT1G12890, AT1G16080, GAUT13, BAM1, AT1G07485, ATSDI1,
AGF1, HB-12, AT1G64255, AT5G44680, AT3G22968, AT3G26235, AT1G60900, NDL2, AT5G64730, AT4G01170, KNAT7, AT4G33800, UBP17, AT2G39950, AT5G13620, INT4, AT2G18860, IRT2, AT1G11710, AT5G55370, AT3G54440, AT5G41920, AT3G52561, AT3G57980, AT1G26590,
NADP-ME1, ATIM
